# MRPL2

Organism: Homo sapiens
Source: miEAA, miRTarBase mature

microRNAs (2):
- hsa-miR-107
- hsa-miR-92a-3p
